Organism: Mus musculus
Source: miEAA, GO Annotations indirect mature

microRNAs (5):
- mmu-miR-223-3p
- mmu-let-7e-5p
- mmu-miR-124-3p
- mmu-miR-362-5p
- mmu-miR-26a-5p

microRNA set: integrin alpha1-beta1 complex (GO:0034665)
